Organism: Drosophila melanogaster
Source: FlyBase phenotype annotations (phenotypic class, or the anatomical structure affected)

Genes whose perturbation gives this phenotype (174):
- CG17807: Alkbh8<2-IC> (increased number, larval stage) PMID:39495910; Alkbh8<1-IC> (increased number, larval stage) PMID:39495910
- S6kII: S6kII<UAS.cRa> (larval stage) PMID:19160443; S6kII<ign-Δ58-1> (increased number) PMID:26398944; S6kII<D1> (increased number) PMID:26398944; 4 more
- Galt: Galt<Δ1AP2> (third instar larval stage) PMID:25326312; Galt<Δ1AP2> (larval stage) PMID:27466186
- RagC-D: RagC-D<EY11726> (third instar larval stage) PMID:26387958
- Vap33: Vap33<Δ166> PMID:18523548; Vap33<Δ166> PMID:17947296; Vap33<Δ448> PMID:17947296
- Mad: Mad<k00237> PMID:24553921; Mad<k00237> (third instar larval stage) PMID:19451277; Mad<k00237> (third instar larval stage) PMID:20510858
- Blos1 (Biogenesis of lysosome-related organelles complex 1, subunit 1): Blos1<EY06269> (increased number) PMID:25568125; Blos1<ex65> (increased number) PMID:25568125; Blos1<ex65> (increased number, third instar larval stage) PMID:27927957
- CCKLR-17D1: CCKLR-17D1<88> (third instar larval stage) PMID:22331845; CCKLR-17D1<MB02688> (third instar larval stage) PMID:22331845
- CkIIalpha: CkIIα<LL05896> PMID:24395637
- dlg1: dlg1<7> PMID:17224403
- spas: spas<5.75> (larval stage, increased number) PMID:20154342; spas<5.75> PMID:21705760
- mle: mle<nap-ts1> PMID:12500309
- Sec8: Sec8<KG02723> PMID:16351720
- Torsin: Torsin<KO78> (third instar larval stage) PMID:23583177
- ewg: ewg<2> (somatic clone) PMID:18419806
- Arl8: Arl8<e00336> (larval stage) PMID:30115618
- Dyb: Dyb<11> (increased number, third instar larval stage) PMID:30904609
- S6KL: S6KL<140> (increased number) PMID:25748449
- Csp: Csp<R1> PMID:15745946
- Kat60: Kat60<17A> (third instar larval stage) PMID:24550114
- Idh3a: Idh3a<1> (decreased number, third instar larval stage) PMID:29281828
- Smn: Smn<73Ao> PMID:12783845; Smn<f01109> PMID:18791638; Smn<Δ> (decreased number, larval stage) PMID:33154379
- sgg: sgg<J11> (somatic clone) PMID:26234214
- mtgo: mtgo<e02963> (third instar larval stage) PMID:30539716
- Fas2: Fas2<e76> (larval stage) PMID:14627656; Fas2<e76> (third instar larval stage) PMID:22593074; Fas2<e76> PMID:15976083
- Nlg3: Nlg3<KO127> (increased number, third instar larval stage) PMID:29107812
- ecd: ecd<1> (third instar larval stage) PMID:11152710
- EndoA (Endophilin A): EndoA<EY02730> (larval stage, increased number) PMID:18498733; EndoA<Δ4> (increased number) PMID:16546084
- Syp (Syncrip): Syp<e00286> (increased number, third instar larval stage) PMID:25171822
- sxc: sxc<C941Y> (decreased number, larval stage) PMID:39535175; sxc<K872M> (decreased number, larval stage) PMID:39535175; sxc<R313P> (increased number, larval stage) PMID:35500025; 5 more
- cup: cup<Δ212> (increased number, third instar larval stage) PMID:26102195
- stau: stau<1> (increased number, third instar larval stage) PMID:35394012
- TBPH: TBPH<Δ23> (second instar larval stage) PMID:21412434; TBPH<Δ142> (second instar larval stage) PMID:21412434; TBPH<Δ142> (third instar larval stage) PMID:21412434; 4 more
- Pdk1: Pdk1<33> (third instar larval stage) PMID:21930778
- lap (like-AP180): lap<1> (increased number) PMID:16546084; lap<C.4C.Tag:FLAG,Tag:CALI(TC)> (third instar larval stage, conditional) PMID:24456281
- cpx: cpx<SH1> (third instar larval stage) PMID:26590346; cpx<SH1> (increased number) PMID:17873870
- Mon1: Mon1<Δ181> (third instar larval stage) PMID:26290519; Mon1<Δ181> (increased number, larval stage) PMID:32658990
- EndoB: EndoB<4> (larval stage, nutrition conditional) PMID:34933093
- mr (morula): mr<3> (increased number) PMID:15550251
- Mitofilin (mitofilin): Mitofilin<LL02849> (third instar larval stage) PMID:28904209
- shi: shi<1> (increased number, heat sensitive) PMID:16546084
- SiaT: Siat<S23> (larval stage) PMID:20445073; Siat<L22> (larval stage) PMID:20445073
- rl: rl<Sem> (larval stage) PMID:19160443
- Cip4: Cip4<1> PMID:20554864
- Syngr: Syngr<1> (third instar larval stage) PMID:23238721
- nemy: nemy<26.2> (third instar larval stage) PMID:26237434
- futsch: futsch<N94> (decreased number, third instar larval stage) PMID:25451193; futsch<CR13> (larval stage) PMID:29487108; futsch<K68> (larval stage) PMID:25800091
- Lrrk: Lrrk<unspecified> (increased number) PMID:25288684; Lrrk<e03680> PMID:21159966
- nwk: nwk<2> (larval stage, increased number) PMID:21464232; nwk<2> (third instar larval stage) PMID:18701694; nwk<1> (third instar larval stage) PMID:18701694
- Usp5: Usp5<19-2> (third instar larval stage) PMID:28489002
- aux: aux<R927G> (larval stage) PMID:40178224
- Trpml: Trpml<1> (third instar larval stage) PMID:26387958; Trpml<2> (third instar larval stage) PMID:26387958
- trio: trio<S137203> (third instar larval stage) PMID:20510858
- sei: sei<1> (temperature conditional) PMID:19822673; sei<1> (increased number) PMID:21106821; sei<2> (increased number) PMID:21106821; 1 more
- atl: atl<2> PMID:19341724
- mir-8: mir-8<Δ2> (larval stage) PMID:19915559
- Syx18: Syx18<ex6> PMID:17267557
- Pldn: Pldn<Δ1> (increased number, third instar larval stage) PMID:27927957; Pldn<Δ1> (wandering third instar larval stage, conditional) PMID:28317021
- scat: scat<1> (increased number, larval stage) PMID:32747448
- dpr11: dpr11<MI02231> (increased number, third instar larval stage) PMID:26687361
- CrebB (Cyclic-AMP response element binding protein B): CrebB<S162> (third instar larval stage) PMID:22331845
- Nlg1: Nlg1<I960> (larval stage) PMID:20547130; Nlg1<unspecified> (third instar larval stage) PMID:22864612
- SkpA: SkpA<GD65> (larval stage, maternal effect) PMID:24948796
- Liprin-alpha (Liprin-alpha): Liprin-α<oos> (larval stage) PMID:21084592
- Ube3a (Ubiquitin protein ligase E3A): Ube3a<35> (increased number, third instar larval stage) PMID:27232889
- Pink1: Pink1<B9> PMID:25340511
- cora (coracle): cora<14> (increased number, third instar larval stage) PMID:35394012
- Atg18a: Atg18a<KG03090> PMID:19786572; Atg18a<Δ585> PMID:19786572
- RyR: RyR<16> (decreased number, third instar larval stage) PMID:25451193
- Syx1A: Syx1A<3-69> (third instar larval stage) PMID:26590346
- Atg2: Atg2<EP3697> PMID:19786572
- rictor (rapamycin-insensitive companion of Tor): rictor<Δ42> (increased number, third instar larval stage) PMID:31666534
- mnb: mnb<1> PMID:24977345; mnb<f01371> PMID:24977345
- Dsk: Dsk<EP3632> (third instar larval stage) PMID:22331845; Dsk<f02468b> (third instar larval stage) PMID:22331845
- myd: myd<3PM71> (adult stage, decreased number) PMID:33667157
- Vav: Vav<2> (increased number, larval stage, male) PMID:38748250
- Nlg2: Nlg2<KO70> (decreased number, larval stage) PMID:37853189; Nlg2<KO70> (third instar larval stage) PMID:28498949; Nlg2<CL2> (third instar larval stage) PMID:23136438; 1 more
- hiw: hiw<ND8> (third instar larval stage) PMID:26387958; hiw<ND9> (increased number, larval stage) PMID:29761896; hiw<ND51> (increased number) PMID:17697379; 11 more
- Liprin-beta: Liprin-β<Δ83> (larval stage) PMID:21084592; Liprin-β<Δ51> (larval stage) PMID:21084592
- Cdc42: Cdc42<2> (third instar larval stage) PMID:18701694
- sesB: sesB<1> (increased number) PMID:15281071
- Cln7: Cln7<84D> (third instar larval stage) PMID:31666534
- Lapsyn: Lapsyn<zg1> (increased number, third instar larval stage) PMID:21422168
- CCT3: CCT3<512> (third instar larval stage) PMID:30539716
- Marf: Marf<B> PMID:25313867
- Dad (Daughters against dpp): Dad<j1E4> (third instar larval stage) PMID:21041451; Dad<j1E4> (larval stage, increased number) PMID:18498733; Dad<j1E4> (larval stage, increased number) PMID:21464232; 4 more
- CG44249: miso<Δ> (decreased number) PMID:38837887
- Arpc1: Arpc1<Q25sd> (increased number, third instar larval stage) PMID:27927957; Arpc1<Q25st> (increased number, third instar larval stage) PMID:27927957
- Appl: Appl<d> PMID:15976083
- lace: lace<k05305> (decreased number, larval stage) PMID:29761896
- Syn: Syn<97> PMID:25100589
- Dysb: Dysb<e01028> (increased number, third instar larval stage) PMID:27927957; Dysb<e01028> (wandering third instar larval stage, conditional) PMID:28317021
- Sps2: Sps2<1> (increased number, larval stage) PMID:39495910; Sps2<EY00228> (increased number, larval stage) PMID:39495910
- TER94: TER94<P134L.sfGFP> (adult stage, decreased number) PMID:33479240
- alphaTub84B: αTub84B<K394R> (ectopic, larval stage) PMID:35081332; αTub84B<K394A> (ectopic, larval stage) PMID:35081332
- Pdzd8: Pdzd8<KO> (larval stage, conditional) PMID:40156832
- Prosap: Prosap<D101> (third instar larval stage) PMID:27225771
- Ca-alpha1D: Ca-α1D<AR66> PMID:21106821
- Atpalpha: Atpα<2206> (increased number) PMID:15281071
- inc: inc<1> (increased number, third instar larval stage) PMID:28558011; inc<f00285> (increased number, third instar larval stage) PMID:28558011
- CG8004 (uncharacterized protein): Mtx2<1> (larval stage) PMID:39657051
- shv: shv<1> (third instar larval stage) PMID:28219985
- nolo: nolo<ΔA23> (decreased number, larval stage) PMID:37536338
- UGP: Ugp<f03515> (larval stage) PMID:27466186
- Ank2: Ank2<f00518> (larval stage) PMID:29487108; Ank2<XLΔ> (larval stage) PMID:25800091; Ank2<XLΔ> (larval stage) PMID:29487108; 1 more
- Vps35: Vps35<D628N> (increased number, larval stage) PMID:34019080; Vps35<EY14200> PMID:18057029
- rut (rutabaga): Adcy1<rut-1> (third instar larval stage) PMID:22331845
- Synj: Synj<R258Q> (larval stage) PMID:40178224
- pAbp: pAbp<k10109> (larval stage) PMID:12196557
- Act57B: Act57B<E84K> PMID:25066865
- gig (gigas): gig<109> (third instar larval stage) PMID:23393158
- Itgbn: Itgbn<1> (increased number, third instar larval stage) PMID:23054837
- Efhc1.1: Efhc1.1<KO> (third instar larval stage) PMID:21835885
- beag: beag<1> (third instar larval stage) PMID:22593074
- twf: twf<110> PMID:20410372
- Timp: Timp<S1> (increased number, third instar larval stage) PMID:28576972
- dysc: dysc<s168> PMID:25359729; dysc<unspecified> PMID:25359729; dysc<c03838> PMID:25359729
- Rae1: Rae1<EX28> PMID:21874015
- Als2: Als2<Ex44> (adult stage) PMID:24702731
- Amph: Amph<26> (larval stage) PMID:14627656
- aft: aft<M32> (decreased number, third instar larval stage) PMID:35260552
- Syt4: Syt4<BA1> PMID:19822673; Syt4<BA1> (third instar larval stage) PMID:27223326; Syt4<BA1> (third instar larval stage, chemical conditional) PMID:27223326
- Mob2: Mob2<Δ18> (third instar larval stage) PMID:23979583; Mob2<DG30103> (third instar larval stage) PMID:23979583; Mob2<H4-5> (third instar larval stage) PMID:23979583
- eIF4E1: eIF4E1<GD1432> (increased number, third instar larval stage) PMID:26102195; eIF4E1<HMS00969> (increased number, third instar larval stage) PMID:26102195
- DCAF12: DCAF12<B332> (decreased number) PMID:30670470
- beta4GalNAcTA: β4GalNAcTA<4.1> PMID:17151241
- RtGEF: RtGEF<1> PMID:11709153
- Cmtr1: Cmtr1<13A> (decreased number, third instar larval stage) PMID:35260552
- Top3beta: Top3β<26> (third instar larval stage) PMID:23912945
- dally: dally<ΔGAG> (increased number, larval stage) PMID:38072044
- Rab11: Rab11<93Bi> (increased number) PMID:24553921
- Ace: Ace<PL00568> PMID:21305389
- mys: mys<ts1> (third instar larval stage) PMID:28219985
- Eaat1: Eaat1<hypo> (larval stage, increased number) PMID:31318331
- Sdc: Sdc<KG06163> (larval stage) PMID:16476662; Sdc<10608> (larval stage) PMID:16476662
- GluRIID: GluRIID<P5> PMID:15788777
- Arfip: Arfip<12> (third instar larval stage) PMID:23596322
- Syx4: Syx4<73> (third instar larval stage) PMID:27223326; Syx4<48> (third instar larval stage) PMID:27223326
- p38b: p38b<Δ45> (larval stage) PMID:23904612
- Mctp: Mctp<MI02901> (third instar larval stage) PMID:28485711; Mctp<e00415> (third instar larval stage) PMID:28485711
- spartin: spartin<1> (increased number, third instar larval stage) PMID:23439121
- KaiR1D: KaiR1D<f03502> (larval stage) PMID:28658618
- Cln3: Cln3<ΔMB1> (third instar larval stage) PMID:26387958
- Lectin-galC1: Lectin-galC1<fs> (wandering third instar larval stage) PMID:33973638
- mir-315: mir-315<KO> (larval stage) PMID:32107003
- SERCA: SERCA<Kum170> (decreased number, third instar larval stage) PMID:25451193
- snRNA:U12 (small nuclear RNA U12): snRNA:U12<Δ> (decreased number) PMID:38837887; snRNA:U12<Δ> (decreased number, larval stage) PMID:33154379
- slo: slo<4> (increased number) PMID:21106821; slo<98> (increased number) PMID:21106821; slo<1> (increased number) PMID:21106821; 4 more
- comt: comt<clp> PMID:11388412
- DAAM: DAAM<Ex68> (larval stage) PMID:29487108
- cac: cac<TS2> PMID:19861494; cac<S> (increased number) PMID:21106821
- stmA: stmA<1> (wandering third instar larval stage, temperature conditional) PMID:19066280
- fid: fid<HA+IC> (increased number, larval stage) PMID:37642556; fid<MI13909> (increased number, larval stage) PMID:37642556; fid<KO> (increased number, larval stage) PMID:37642556; 1 more
- snRNA:U6atac: snRNA:U6atac<Δ> (decreased number, larval stage) PMID:33154379
- Nrx-1: Nrx-1<273> (third instar larval stage) PMID:27223326; Nrx-1<ΔPDZ-AT> (decreased number, larval stage) PMID:39025931; Nrx-1<273> (decreased number, larval stage) PMID:35944997; 2 more
- Mettl3 (Methyltransferase like 3): Mettl3<null> (third instar larval stage) PMID:27919077
- Fmr1: Fmr1<3> (larval stage) PMID:15621528; Fmr1<Δ50M> (increased number, third instar larval stage) PMID:22080836; Fmr1<Δ50M> (increased number, third instar larval stage) PMID:23439121; 9 more
- iav: iav<hypoB-1> (decreased number, third instar larval stage) PMID:25451193; iav<3621> (decreased number, third instar larval stage) PMID:25451193
- mir-184: mir-184<KO.P> (third instar larval stage) PMID:26306777
- rg: rg<1> (third instar larval stage) PMID:23100440; rg<FDD> (third instar larval stage) PMID:23100440
- Aplip1: Aplip1<ex> (third instar larval stage) PMID:23904612; Aplip1<ex> (second instar larval stage) PMID:23904612
- shot (short stop): shot<VV> (increased number, third instar larval stage) PMID:24198375
- Vps29: Vps29<1> (increased number, larval stage) PMID:32286230
- CG10984: Ankrd11<Δ> (decreased number) PMID:38837887
- Nlg4: Nlg4<KO10> (third instar larval stage) PMID:28912273
- Gale: Gale<h> (larval stage) PMID:27466186
- ctp: ctp<G0371> (third instar larval stage) PMID:20080745
- Megf8: Megf8<HSC> (decreased number, larval stage) PMID:35944997
- Atg1: Atg1<00305> (decreased number, larval stage) PMID:40156832
- cmpy: cmpy<Δ8> (increased number) PMID:25453556
- nmo: nmo<unspecified> (third instar larval stage) PMID:19451277
- Rbp9: Rbp9<P2690> PMID:26124284
- Nf1: Nf1<E2> (larval stage, increased number) PMID:23175848; Nf1<E2> (increased number, third instar larval stage) PMID:24278035
- par-1 (par-1): par-1<k06323> PMID:17224403

Further genes annotated to more specific terms (20):
- Adar (Adenosine deaminase acting on RNA)
- Cbp53E (Calbindin 53E)
- Dscam1 (Down syndrome cell adhesion molecule 1)
- foxo (forkhead box, sub-group O)
- Frq2 (Frequenin 2)
- Fsn (F-box synaptic protein)
- mGluR (metabotropic Glutamate Receptor)
- Neto (Neuropilin and tolloid-like)
- Octbeta1R (Octopamine beta1 receptor)
- Octbeta2R (Octopamine beta2 receptor)
- Pgk (Phosphoglycerate kinase)
- Rab3 (Rab3)
- Ras85D (Ras oncogene at 85D)
- Rtnl1 (Reticulon-like1)
- scrib (scribble)
- spict (spichthyin)
- Tak1 (TGF-beta activated kinase 1)
- Tbh (Tyramine beta hydroxylase)
- Tdc2 (Tyrosine decarboxylase 2)
- tnc (tenectin)

Phenotype: NMJ bouton
Any bouton (FBbt:00005116) that is part of some neuromuscular junction (FBbt:00005142).
Identifier: FBbt:00005838
Synonyms: neuromuscular junction bouton
Parent terms: is a bouton; part of neuromuscular junction
Child terms with annotated genes: type I bouton (27); type II bouton (5); type III bouton (1)
